CENP-A containing nucleosome (GO:0043505)
Mus musculus, miEAA, GO Annotations indirect mature

microRNAs (17):
- mmu-miR-208a-5p
- mmu-miR-3082-5p
- mmu-miR-665-3p
- mmu-miR-466m-3p
- mmu-miR-203-3p
- mmu-miR-3108-5p
- mmu-miR-466f-3p
- mmu-miR-706
- mmu-miR-466q
- mmu-miR-3104-5p
- mmu-miR-466o-3p
- mmu-miR-139-5p
- mmu-miR-5135
- mmu-miR-694
- mmu-miR-10a-5p
- mmu-miR-10b-5p
- mmu-miR-339-5p
